positive regulation of myeloid dendritic cell cytokine production
Canis lupus familiaris, Gene Ontology annotations

Any process that activates or increases the frequency, rate, or extent of myeloid dendritic cell cytokine production.

Identifier: GO:0002735
Synonyms: up regulation of myeloid dendritic cell cytokine production; up-regulation of myeloid dendritic cell cytokine production; upregulation of myeloid dendritic cell cytokine production
Parent terms: is a positive regulation of dendritic cell cytokine production; is a regulation of myeloid dendritic cell cytokine production; is a positive regulation of myeloid leukocyte mediated immunity; is a positive regulation of myeloid leukocyte cytokine production involved in immune response
Regulates: positively regulates myeloid dendritic cell cytokine production
Aspect: biological process
Evidence codes: IEA electronic annotation

Genes annotated directly (3):
- DDX1 (DEAD-box helicase 1): involved in, IEA
- DDX21 (DExD-box helicase 21): involved in, IEA
- DHX36 (DEAH-box helicase 36): involved in, IEA
